# ACAGUUA

Organism: Sus scrofa
Source: miEAA, miRBase Seed family mature

microRNAs (1):
ssc-miR-9834-5p
